# rachis narrow

Organism: Caenorhabditis elegans
Source: WormBase phenotype annotations

The nucleus-free core of germline cytoplasm in the gonad is not as wide as control animals.

Genes whose perturbation gives this phenotype (292):
- abcf-1: (RNAi) WBPaper00038381
- act-5: (RNAi) WBPaper00038381
- algn-2: (RNAi) WBPaper00038381
- apb-1: (RNAi) WBPaper00038381
- arf-5: (RNAi) WBPaper00038381
- atad-3: (RNAi) WBPaper00038381
- atp-1: (RNAi) WBPaper00038381
- atp-3: (RNAi) WBPaper00038381
- B0041.9: (RNAi) WBPaper00038381
- B0250.19: (RNAi) WBPaper00038381
- bcas-2: (RNAi) WBPaper00038381
- bud-13: (RNAi) WBPaper00038381
- byn-1: (RNAi) WBPaper00038381
- C02F5.12: (RNAi) WBPaper00038381
- C03H5.10: (RNAi) WBPaper00038381
- C05C8.7: (RNAi) WBPaper00038381
- C16A3.11: (RNAi) WBPaper00038381
- C37C3.2: (RNAi) WBPaper00038381
- C47G2.3: (RNAi) WBPaper00038381
- C56A3.8 (Phosphatidylinositol 4-kinase type 2): (RNAi) WBPaper00038381
- cap-1: (RNAi) WBPaper00038381
- cbp-1: (RNAi) WBPaper00038381
- ccf-1 (CCR4-NOT transcription complex subunit 7): (RNAi) WBPaper00038381
- ccm-3 (Programmed cell death protein 10 homolog): (RNAi) WBPaper00038381
- cct-1: (RNAi) WBPaper00038381
- cct-2: (RNAi) WBPaper00038381
- cct-4: (RNAi) WBPaper00038381
- cct-5: (RNAi) WBPaper00038381
- cct-6: (RNAi) WBPaper00038381
- cct-8: (RNAi) WBPaper00038381
- cdc-25.1 (M-phase inducer phosphatase cdc-25.1): (RNAi) WBPaper00038381
- cdk-1: (RNAi) WBPaper00038381
- chs-1: (RNAi) WBPaper00038381
- cmd-1: (RNAi) WBPaper00038381
- cmtr-1: (RNAi) WBPaper00038381
- cogc-4: (RNAi) WBPaper00038381
- col-131: (RNAi) WBPaper00038381
- copa-1 (Coatomer subunit alpha): (RNAi) WBPaper00038381
- copb-1: (RNAi) WBPaper00038381
- copb-2: (RNAi) WBPaper00038381
- copg-1: (RNAi) WBPaper00038381
- copz-1: (RNAi) WBPaper00038381
- cpsf-1: (RNAi) WBPaper00038381
- csn-6: (RNAi) WBPaper00038381
- ctps-1: (RNAi) WBPaper00038381
- cyb-3: (RNAi) WBPaper00038381
- cyk-7: (RNAi) WBPaper00038381
- D1007.20: (RNAi) WBPaper00038381
- dars-1: (RNAi) WBPaper00038381
- dhc-1: (RNAi) WBPaper00038381
- dlc-1 (Dynein light chain 1, cytoplasmic): (RNAi) WBPaper00038381
- E03H4.8: (RNAi) WBPaper00038381
- eef-1A.1: (RNAi) WBPaper00038381
- eftu-2: (RNAi) WBPaper00038381
- egg-3: (RNAi) WBPaper00038381
- egl-45: (RNAi) WBPaper00038381
- eif-1: (RNAi) WBPaper00038381
- eif-2Bdelta: (RNAi) WBPaper00038381
- eif-2beta: (RNAi) WBPaper00038381
- eif-2gamma (protein-synthesizing GTPase): (RNAi) WBPaper00038381
- eif-3.B: (RNAi) WBPaper00038381
- eif-3.C: (RNAi) WBPaper00038381
- eif-3.E: (RNAi) WBPaper00038381
- eif-3.I: (RNAi) WBPaper00038381
- erfa-1: (RNAi) WBPaper00038381
- erfa-3: (RNAi) WBPaper00038381
- exos-9: (RNAi) WBPaper00038381
- F01G10.9: (RNAi) WBPaper00038381
- F28C6.11: (RNAi) WBPaper00038381
- F28D1.13: (RNAi) WBPaper00038381
- F45G2.8: (RNAi) WBPaper00038381
- F54E7.11: (RNAi) WBPaper00038381
- fasn-1 (Fatty acid synthase): (RNAi) WBPaper00038381
- fdps-1: (RNAi) WBPaper00038381
- fib-1: (RNAi) WBPaper00038381
- gars-1: (RNAi) WBPaper00038381
- gld-1: (RNAi) WBPaper00038381
- glp-4: (RNAi) WBPaper00038381
- H06I04.8: (RNAi) WBPaper00038381
- H06I04.9: (RNAi) WBPaper00038381
- hel-1: (RNAi) WBPaper00038381
- his-47: (RNAi) WBPaper00038381
- his-57: (RNAi) WBPaper00038381
- his-61: (RNAi) WBPaper00038381
- his-65: (RNAi) WBPaper00038381
- his-68 (Histone H2A): (RNAi) WBPaper00038381
- hmg-3: (RNAi) WBPaper00038381
- hrpr-1: (RNAi) WBPaper00038381
- hsp-1: (RNAi) WBPaper00038381
- hsp-4: (RNAi) WBPaper00038381
- ifet-1: (RNAi) WBPaper00038381
- iff-1: (RNAi) WBPaper00038381
- ifg-1 (MIF4G domain-containing protein): (RNAi) WBPaper00038381
- ints-4: (RNAi) WBPaper00038381
- inx-14: (RNAi) WBPaper00038381
- inx-8: (RNAi) WBPaper00038381
- inx-9: (RNAi) WBPaper00038381
- K07C5.12: (RNAi) WBPaper00038381
- K11H12.12: (RNAi) WBPaper00038381
- K11H12.13: (RNAi) WBPaper00038381
- kars-1: (RNAi) WBPaper00038381
- kdp-1: (RNAi) WBPaper00038381
- kin-18: (RNAi) WBPaper00038381
- kin-19: (RNAi) WBPaper00038381
- lars-1: (RNAi) WBPaper00038381
- let-70: (RNAi) WBPaper00038381
- let-754: (RNAi) WBPaper00038381
- let-765: (RNAi) WBPaper00038381
- let-767 (Very-long-chain 3-oxooacyl-coA reductase let-767): (RNAi) WBPaper00038381
- lpd-2: (RNAi) WBPaper00038381
- lpd-7 (Pescadillo homolog): (RNAi) WBPaper00038381
- lpin-1: (RNAi) WBPaper00038381
- lsm-5: (RNAi) WBPaper00038381
- mdt-15: (RNAi) WBPaper00038381
- mog-5: (RNAi) WBPaper00038381
- mog-7: (RNAi) WBPaper00038381
- mrg-1: (RNAi) WBPaper00038381
- mrps-10: (RNAi) WBPaper00038381
- mup-4: (RNAi) WBPaper00038381
- ned-8: (RNAi) WBPaper00038381
- nhr-112: (RNAi) WBPaper00038381
- nmt-1: (RNAi) WBPaper00038381
- noca-1: (RNAi) WBPaper00038381
- nol-56: (RNAi) WBPaper00038381
- npp-10: (RNAi) WBPaper00038381
- npp-20: (RNAi) WBPaper00038381
- npp-7: (RNAi) WBPaper00038381
- nsf-1: (RNAi) WBPaper00038381
- ostb-1: (RNAi) WBPaper00038381
- paa-1 (putative serine/threonine-protein phosphatase PP2A regulatory subunit): (RNAi) WBPaper00038381
- pab-1: (RNAi) WBPaper00038381
- pars-1 (proline--tRNA ligase): (RNAi) WBPaper00038381
- pas-3 (Proteasome subunit alpha type-4): (RNAi) WBPaper00038381
- pas-4: (RNAi) WBPaper00038381
- pas-5: (RNAi) WBPaper00038381
- pas-6: (RNAi) WBPaper00038381
- pat-10 (EF-hand domain-containing protein): (RNAi) WBPaper00038381
- pbs-1: (RNAi) WBPaper00038381
- pbs-2: (RNAi) WBPaper00038381
- pbs-3: (RNAi) WBPaper00038381
- pbs-4 (Proteasome subunit beta type-2): (RNAi) WBPaper00038381
- pbs-5: (RNAi) WBPaper00038381
- pbs-6: (RNAi) WBPaper00038381
- pbs-7: (RNAi) WBPaper00038381
- pcf-11: (RNAi) WBPaper00038381
- pigb-1: (RNAi) WBPaper00038381
- plrg-1: (RNAi) WBPaper00038381
- pqn-80: (RNAi) WBPaper00038381
- prp-19 (Pre-mRNA-processing factor 19): (RNAi) WBPaper00038381
- prp-38: (RNAi) WBPaper00038381
- prp-4: (RNAi) WBPaper00038381
- prp-8: (RNAi) WBPaper00038381
- R151.11 (ncRNA): (RNAi) WBPaper00038381
- R151.12: (RNAi) WBPaper00038381
- R151.13: (RNAi) WBPaper00038381
- rab-1: (RNAi) WBPaper00038381
- rab-5: (RNAi) WBPaper00038381
- ran-1: (RNAi) WBPaper00038381
- ran-2: (RNAi) WBPaper00038381
- rbx-1: (RNAi) WBPaper00038381
- rei-2: (RNAi) WBPaper00038381
- rga-3: (RNAi) WBPaper00038381
- rike-1: (RNAi) WBPaper00038381
- rnp-4: (RNAi) WBPaper00038381
- rnr-2: (RNAi) WBPaper00038381
- rpb-11: (RNAi) WBPaper00038381
- rpb-2: (RNAi) WBPaper00038381
- rpl-10a: (RNAi) WBPaper00038381
- rpl-10L: (RNAi) WBPaper00038381
- rpl-11.1: (RNAi) WBPaper00038381
- rpl-12: (RNAi) WBPaper00038381
- rpl-13: (RNAi) WBPaper00038381
- rpl-14: (RNAi) WBPaper00038381
- rpl-15: (RNAi) WBPaper00038381
- rpl-17: (RNAi) WBPaper00038381
- rpl-18: (RNAi) WBPaper00038381
- rpl-18A (Large ribosomal subunit protein eL20): (RNAi) WBPaper00038381
- rpl-19: (RNAi) WBPaper00038381
- rpl-21: (RNAi) WBPaper00038381
- rpl-22: (RNAi) WBPaper00038381
- rpl-23: (RNAi) WBPaper00038381
- rpl-23A.2: (RNAi) WBPaper00038381
- rpl-26: (RNAi) WBPaper00038381
- rpl-3: (RNAi) WBPaper00038381
- rpl-30: (RNAi) WBPaper00038381
- rpl-31: (RNAi) WBPaper00038381
- rpl-35: (RNAi) WBPaper00038381
- rpl-36A: (RNAi) WBPaper00038381
- rpl-39: (RNAi) WBPaper00038381
- rpl-4: (RNAi) WBPaper00038381
- rpl-5: (RNAi) WBPaper00038381
- rpl-6: (RNAi) WBPaper00038381
- rpl-7: (RNAi) WBPaper00038381
- rpl-7A: (RNAi) WBPaper00038381
- rpl-8: (RNAi) WBPaper00038381
- rpl-9: (RNAi) WBPaper00038381
- rplp-0: (RNAi) WBPaper00038381
- rpn-1: (RNAi) WBPaper00038381
- rpn-2: (RNAi) WBPaper00038381
- rpn-3: (RNAi) WBPaper00038381
- rpn-6.1: (RNAi) WBPaper00038381
- rpn-7: (RNAi) WBPaper00038381
- rps-10: (RNAi) WBPaper00038381
- rps-11: (RNAi) WBPaper00038381
- rps-12 (Small ribosomal subunit protein eS12): (RNAi) WBPaper00038381
- rps-13: (RNAi) WBPaper00038381
- rps-14 (Small ribosomal subunit protein uS11): (RNAi) WBPaper00038381
- rps-15: (RNAi) WBPaper00038381
- rps-16: (RNAi) WBPaper00038381
- rps-17: (RNAi) WBPaper00038381
- rps-18: (RNAi) WBPaper00038381
- rps-19: (RNAi) WBPaper00038381
- rps-20: (RNAi) WBPaper00038381
- rps-21: (RNAi) WBPaper00038381
- rps-23: (RNAi) WBPaper00038381
- rps-24: (RNAi) WBPaper00038381
- rps-26: (RNAi) WBPaper00038381
- rps-27A: (RNAi) WBPaper00038381
- rps-28: (RNAi) WBPaper00038381
- rps-3A: (RNAi) WBPaper00038381
- rps-5: (RNAi) WBPaper00038381
- rps-6: (RNAi) WBPaper00038381
- rps-7: (RNAi) WBPaper00038381
- rps-8: (RNAi) WBPaper00038381
- rps-9: (RNAi) WBPaper00038381
- rpt-1: (RNAi) WBPaper00038381
- rpt-3: (RNAi) WBPaper00038381
- rpt-4: (RNAi) WBPaper00038381
- rpt-5: (RNAi) WBPaper00038381
- rrsr-1: (RNAi) WBPaper00038381
- sar-1: (RNAi) WBPaper00038381
- sec-12: (RNAi) WBPaper00038381
- sec-23: (RNAi) WBPaper00038381
- sftb-1: (RNAi) WBPaper00038381
- skp-1: (RNAi) WBPaper00038381
- sly-1: (RNAi) WBPaper00038381
- smgl-1: (RNAi) WBPaper00038381
- smk-1: (RNAi) WBPaper00038381
- snap-1 (Alpha-soluble NSF attachment protein;C2H2-type domain-containing protein): (RNAi) WBPaper00038381
- snap-29: (RNAi) WBPaper00038381
- snfc-5: (RNAi) WBPaper00038381
- snr-2: (RNAi) WBPaper00038381
- snr-4: (RNAi) WBPaper00038381
- snr-5: (RNAi) WBPaper00038381
- snr-6 (putative small nuclear ribonucleoprotein E): (RNAi) WBPaper00038381
- snr-7: (RNAi) WBPaper00038381
- spk-1: (RNAi) WBPaper00038381
- syf-1: (RNAi) WBPaper00038381
- syf-3: (RNAi) WBPaper00038381
- syx-5: (RNAi) WBPaper00038381
- T01C3.11: (RNAi) WBPaper00038381
- T05G5.17 (ncRNA): (RNAi) WBPaper00038381
- T07A9.14 (Small ribosomal subunit protein eS24): (RNAi) WBPaper00038381
- T11G6.5 (DBH-like monooxygenase protein 1;SET domain-containing protein): (RNAi) WBPaper00038381
- T26G10.1: (RNAi) WBPaper00038381
- tads-1: (RNAi) WBPaper00038381
- tag-307: (RNAi) WBPaper00038381
- tba-1: (RNAi) WBPaper00038381
- tbg-1: (RNAi) WBPaper00038381
- teg-4: (RNAi) WBPaper00038381
- timm-23: (RNAi) WBPaper00038381
- tkr-3: (RNAi) WBPaper00038381
- tomm-40: (RNAi) WBPaper00038381
- trcs-1: (RNAi) WBPaper00038381
- trcs-2 (TRansport of membrane to Cell Surface): (RNAi) WBPaper00038381
- ttr-14: (RNAi) WBPaper00038381
- uaf-2: (RNAi) WBPaper00038381
- uba-1: (RNAi) WBPaper00038381
- ubq-1: (RNAi) WBPaper00038381
- ubq-2: (RNAi) WBPaper00038381
- unc-32 (V-type proton ATPase 116 kDa subunit a 1): (RNAi) WBPaper00038381
- utp-14: (RNAi) WBPaper00038381
- vha-10: (RNAi) WBPaper00038381
- vha-11: (RNAi) WBPaper00038381
- vha-12: (RNAi) WBPaper00038381
- vha-14: (RNAi) WBPaper00038381
- vha-17 (V-type proton ATPase subunit e): (RNAi) WBPaper00038381
- vha-4: (RNAi) WBPaper00038381
- vha-9: (RNAi) WBPaper00038381
- vps-4: (RNAi) WBPaper00038381
- vtip-1: (RNAi) WBPaper00038381
- wee-1.3: (RNAi) WBPaper00038381
- Y24D9A.10: (RNAi) WBPaper00038381
- Y24D9A.9: (RNAi) WBPaper00038381
- Y48G8AL.7: (RNAi) WBPaper00038381
- Y51A2A.4: (RNAi) WBPaper00038381
- Y51H7C.41 (Immediate early response 3-interacting protein 1): (RNAi) WBPaper00038381
- Y54F10AR.1: (RNAi) WBPaper00038381
- Y57E12AL.6 (uncharacterized protein): (RNAi) WBPaper00038381
- ykt-6: (RNAi) WBPaper00038381
- ZC434.4: (RNAi) WBPaper00038381
- zmp-2: (RNAi) WBPaper00038381

Identifier: WBPhenotype:0001941
Parent terms: is a rachis morphology variant
